atopic dermatitis 2
Rattus norvegicus, Rat Genome Database disease ontology annotations

An atopic dermatitis conferred by variation in the FLG gene on chromosome 1q21.

Identifier: DOID:0110098
Synonyms: ATOD2
Parent terms: is a atopic dermatitis
Evidence codes: ISO sequence orthology; ISS sequence or structural similarity

Genes annotated directly (1):
- Flg (filaggrin): ISO from CTD; ISS from MouseDO | susceptibility, ISO from OMIM
